# ZNF254 (zinc finger protein 254)

Organism: Homo sapiens
Source: ChEA3 tissue library, upper GI
Content: genes co-expressed with the factor in samples of this tissue

Co-expressed genes (300):
CKLF-CMTM1, SDHAP3, RP11-458F8.3, AC091633.2, RPSAP29, UBE2D3P1, TIMM8BP2, RP11-436J20.1, RPS19P1, ZNF239, RP11-864N7.2, RP13-15M17.1, ZNF260, RP11-124L9.6, CTD-2161E19.1, RPL37P15, MYOM2, PCBP4, RPL34P23, RPL9P32, HNRNPA3P3, BSN, LACTB, HNRNPCP2, PDPN,
RP11-40C6.2, RPS11P7, RPL18AP2, MAGEB3, RP11-177C12.4, RP11-158N24.1, RPL26P34, FABP5P11, RP11-977G19.10, KARS1P1, RP11-445N18.3, RPL3P7, OR7E5P, ATP5MC2P3, RP11-428J1.2, GRIN2B, LDHBP2, PPP1R1B, CRLF2, RP11-373E16.1, RPLP1P11, CTD-3214H19.12, SIKE1, RMP64, GPBP1L1,
RP11-798K23.5, TRAPPC9, GUSBP9, FOXS1, SH3GL1P3, DEPDC7, PCDHB3, SRARP, CYP2E1, PCDHB7, CTC-458A3.1, NECTIN4-AS1, PKP2, TMEM185A, RPLP1P6, TMEM18, ARIH2OS, RP11-477G18.2, LAT2, GABBR1, ZDHHC22, AC008753.3, CDC40, PALM3, CERS1,
RP11-1046B16.1, ARGFXP2, TATDN1P1, FZD8, RP11-50D9.1, CTD-2410N18.1, BNIP1, DCHS2, PALD1, LEMD2, BHMT, STING1, P2RX3, A1CF, RPL26P3, RPL5P23, HMGB3P17, RP11-466F5.3, GLI2, PRR5, ZNF177, ADAT2, HDAC4, CTD-3131K8.1, NFKBIL1,
RP11-745O10.4, RP11-1084A12.1, RPL31P2, RAD1, TMCO5A, CNIH3, CENPBD1P, FTH1P5, RP11-281O15.7, CICP7, RP11-546B8.5, POLA1, FBLN5, GPR62, KATNA1, CTC-425K20.1, PAIP1, RP3-507I15.1, AC016727.3, CEP250, SLC38A7, RP1-274L7.4, RP11-261B23.2, AGAP12P, HPSE2,
CD96, TMEM70, RPL21P11, LIN54, PCDHGB4, ZNF844, OR7E21P, RP11-47I22.4, XPNPEP2, RPL37P23, RPL17P50, NDUFAF1, TRAPPC5, NPAS3, AC145212.1, GSTM4, NOC2LP1, AP000354.2, PCBD1, RP11-832N8.1, CYLD, UBE2D2, RP11-715I4.1, TLCD3A, MRPL38,
OTUB2, CYP2U1, MRPS15, RPL4P4, AP000936.1, MED20, REPS1, RP11-302B13.1, CCDC175, ERG, SPRY2, ZNF90, DEAF1, ZNF157, XXBAC-BCX105G6.12, ROBO3, SUGT1P3, RCCD1, EPOR, RPL23AP37, CETN4P, EPPIN, MRNIP, ZRANB2, LAMTOR3,
ZNF664, TMEM168, RP11-203F10.6, RP11-310N16.1, TTC13, WHR1, ZNF826P, RPL21P39, RP11-592N21.1, RP1-278E11.3, KIN, SLC16A2, MOV10L1, SIX2, AC145212.2, AC007040.11, ZNF271P, RGS3, CTD-2073O6.1, PDE8B, SERTAD2, HNRNPA3P6, ZDBF2, ATG101, ALDH8A1,
RPL12P36, PLAG1, CTD-2587H24.1, RPL22P19, ATRAID, PUSL1, SMNDC1, PIK3CA, AFF2, SIGLECL1, MAN2A1, RPS4XP9, ZNF181, AC159540.14, SDS, PHF14, PSMC1P1, RP11-586D19.1, RPL10AP3, ETFA, TMSB4XP2, SFMBT1, BCL9, GTF2F2, ATP5PBP1,
SUCLG2, MB21D2, LENG9, EYA4, RPS4XP11, MRPS9, AC016691.2, EBPL, TSPAN12, RP11-167N24.3, RP11-318C24.1, POLI, CMTM1, TMEM33, DPYD, LUC7L, UBP1, CSTF2T, AVPR1A, KRIT1, TUBBP1, ZNF404, ZFTRAF1, COMMD7, EMILIN3,
RP11-6J24.3, RP11-20O24.4, ZNF461, CIDEB, INTS2, TRIR, NKAIN4, CHD6, NGDN, NBPF17P, RFX6, RPL9P8, INSYN2A, PRLHR, RP11-483K5.2, SKAP2, RAC1P2, DHRS4L2, AC079834.1, RPL36P16, ATP6V0E1P1, RP11-193E15.4, FAM204A, AC136616.1, RPL7P36,
LRRC10, RP11-10G12.1, FAM89A, COL6A4P2, RP11-9J18.1, CCDC77, GPLD1, SETDB2, ZNF286B, LRRC4C, CERCAM, TXNL1, BMP4, EID1, RPL21P111, ADAM19, RP11-438J1.1, FRG1BP, PDGFRA, TMEM256, RP11-51O6.1, CTC-232P5.4, ZXDB, RGPD4, GTF2H2B
